# GOBP_REGULATION_OF_NEUTROPHIL_MIGRATION

Organism: Mus musculus
Source: MSigDB 2026.2.Mm, GO biological process

regulation of neutrophil migration

Members (52):
Mrgprb2, Ccl21a, Pawr, Rac2, Nod2, Ripor2, Nckap1l, Mpp1, Myo1f, Dpp4, C3ar1, Ptger4, Slit2, C5ar1, Rtn4, Ccl19, Slamf8, Dnm1l, Camk1d, Cd74, Myd88, Il23a, Mdk, Fut7, Xcl1,
Perp, Sell, Mospd2, Dapk2, Thbs4, Fut4, C5ar2, Ednra, Ccl21b, Dysf, Rac1, Ptger3, Il1b, Tirap, C1qbp, Edn1, Il1r1, Mcu, Cd99l2, Ccr7, Lbp, Tnfaip6, Bst1, Jam3, Cxcr2,
Il1a, Adam8

Exact source: GO:1902622
